APOBEC3B-AS1
Homo sapiens, Enrichr library lncHUB lncRNA Co-Expression

Set type: genes whose expression correlates most with the named gene across public RNA-seq samples
Resource: https://amp.pharm.mssm.edu/lnchub/

Genes (100):
APOBEC3A, APOBEC3B, APOBEC3D, ARPC5L, ASF1B, AURKB, BIRC5, CCNB1, CCNB2, CDC20, CDC25C, CDC45, CDCA4, CDCA5, CDK1, CDKN3, CENPA, CENPM, CENPU, CENPW, CEP55, CGAS, CHAF1A, CHAF1B, CKAP2L,
CKS1B, DNAJC9, FANCE, FANCI, FEN1, GJB3, GJB5, GNA15, GPR87, HCAR2, HCAR3, HROB, HSPB1, ISY1, KIF11, KIF23, KIF2C, KIF4A, KIFC1, KRT5, MASTL, MCM10, MCM2, MCM5, MELK,
MICALL1, MRPL47, MTFR2, NCAPH, NDC80, NUF2, NUSAP1, OIP5, PCLAF, PCNA, PEDS1, PERP, PHF5A, PKMYT1, PLP2, POC1A, POLA2, POLE2, PRC1, PTTG1, RAD51, RAD54L, RANGAP1, REEP4, RFC2,
RFC4, RMI2, RNASEH2A, RRM2, RUMY1, RUMY2, RUMY3, RUMY4, S100A11, S1PR5, SFN, SKA1, SMC1B, SMCO2, THOC3, TK1, TMEM40, TPX2, TRIM59, TUBA1C, TYMP, UBE2T, VRK1, WDR53, ZWINT
